Organism: Homo sapiens
Source: Orphanet rare diseases and associated genes

Associated genes (1):
- AFP (alpha fetoprotein): disease-causing germline mutation(s), PMID:15280901

Disease: Congenital deficiency in alpha-fetoprotein
Congenital deficiency in alpha-fetoprotein is a benign genetic condition characterized by a dramatically decreased level of alpha-fetoprotein in fetus or neonate.
Identifier: ORPHA:168612
Parent terms: is a Biological anomaly without phenotypic characterization
